Organism: Homo sapiens
Source: Harmonizome dataset DISEASES Curated Gene-Disease Association Evidence Scores
Set type: disease
Association: gene-disease associations by integrating evidence from manual literature curation
Measurement: association by literature curation

Genes (64):
- AFF3 (ALF transcription elongation factor 3)
- ARID5B (AT-rich interaction domain 5B)
- BLK (BLK proto-oncogene, Src family tyrosine kinase)
- C5 (complement C5)
- CCL21 (C-C motif chemokine ligand 21)
- CCN6 (cellular communication network factor 6)
- CCR6 (C-C motif chemokine receptor 6)
- CD2 (CD2 molecule)
- CD28 (CD28 molecule)
- CD40 (CD40 molecule)
- CD5 (CD5 molecule)
- CD58 (CD58 molecule)
- COL1A1 (collagen type I alpha 1 chain)
- CTLA4 (cytotoxic T-lymphocyte associated protein 4)
- ERAP1 (endoplasmic reticulum aminopeptidase 1)
- FCGR2A (Fc gamma receptor IIa)
- FCGR2B (Fc gamma receptor IIb)
- GATA3 (GATA binding protein 3)
- HLA-A (major histocompatibility complex, class I, A)
- HLA-B (major histocompatibility complex, class I, B)
- HLA-DPB1 (major histocompatibility complex, class II, DP beta 1)
- HLA-DQA1 (major histocompatibility complex, class II, DQ alpha 1)
- HLA-DQB1 (major histocompatibility complex, class II, DQ beta 1)
- HLA-DRB1 (major histocompatibility complex, class II, DR beta 1)
- HPRT1 (hypoxanthine phosphoribosyltransferase 1)
- IKZF3 (IKAROS family zinc finger 3)
- IL1A (interleukin 1 alpha)
- IL2 (interleukin 2)
- IL21 (interleukin 21)
- IL23R (interleukin 23 receptor)
- IL2RA (interleukin 2 receptor subunit alpha)
- IL2RB (interleukin 2 receptor subunit beta)
- IL6R (interleukin 6 receptor)
- IL6ST (interleukin 6 cytokine family signal transducer)
- IRAK1 (interleukin 1 receptor associated kinase 1)
- IRF5 (interferon regulatory factor 5)
- IRF8 (interferon regulatory factor 8)
- KIF5A (kinesin family member 5A)
- MIF (macrophage migration inhibitory factor)
- PADI4 (peptidyl arginine deiminase 4)
- PIP4K2C (phosphatidylinositol-5-phosphate 4-kinase type 2 gamma)
- POU3F1 (POU class 3 homeobox 1)
- PRDM1 (PR/SET domain 1)
- PRKCQ (protein kinase C theta)
- PRPS1 (phosphoribosyl pyrophosphate synthetase 1)
- PTPN22 (protein tyrosine phosphatase non-receptor type 22)
- PTPRC (protein tyrosine phosphatase receptor type C)
- PXK (PX domain containing serine/threonine kinase like)
- RASGRP1 (RAS guanyl releasing protein 1)
- RBPJ (recombination signal binding protein for immunoglobulin kappa J region)
- RCAN1 (regulator of calcineurin 1)
- REL (REL proto-oncogene, NF-kB subunit)
- RUNX1 (RUNX family transcription factor 1)
- SLC11A1 (solute carrier family 11 member 1)
- SPRED2 (sprouty related EVH1 domain containing 2)
- STAT4 (signal transducer and activator of transcription 4)
- TAGAP (T cell activation RhoGTPase activating protein)
- TLE3 (TLE family member 3, transcriptional corepressor)
- TNF (tumor necrosis factor)
- TNFAIP3 (TNF alpha induced protein 3)
- TNFRSF14 (TNF receptor superfamily member 14)
- TRAF1 (TNF receptor associated factor 1)
- TRAF6 (TNF receptor associated factor 6)
- TYK2 (tyrosine kinase 2)

Gene list: bone inflammation disease
A bone disease that results_in inflammation of the located_in bone. (Human Disease Ontology, DOID_3342)
